WP103 Cholesterol Biosynthesis
Mus musculus, miEAA, miRWalk Pathways mature

microRNAs (7):
- mmu-miR-124-3p
- mmu-miR-26a-5p
- mmu-miR-297a-5p
- mmu-miR-181b-5p
- mmu-miR-181a-5p
- mmu-miR-34b-5p
- mmu-miR-136-5p
